mRNA Splicing
Homo sapiens, Harmonizome dataset Reactome Pathways 2014

Link: http://www.reactome.org/PathwayBrowser/#/R-HSA-72172
Set type: pathway

Genes (113):
SRSF1 SRSF9 SNRPD3 POLR2A MAGOH SNRPA1 NCBP1 ALYREF HNRNPH1 PCBP1 FUS SRSF4 SNU13 CTNNBL1 SRSF5 U2AF2 SF3B3 SF3B2 UPF3B SF3A2 HNRNPF PTBP1 POLR2G RBMX PHF5A
SF3B5 SNRNP200 GTF2F2 SF3B6 CPSF2 RNPS1 DHX9 SNRNP40 HNRNPA0 SRSF6 SNRPD1 SNRNP70 RBM5 HNRNPA1 PABPN1 CDC5L SNRPA HNRNPL CPSF7 SNRPF RBM8A CSTF1 SMC1A PRPF4 CLP1
NUDT21 CPSF1 PRPF8 LSM2 HNRNPH2 HNRNPA2B1 POLR2J SRSF7 PRPF6 POLR2D TXNL4A CCAR1 POLR2L POLR2C CPSF3 SRSF11 CSTF3 HNRNPUL1 CWC15 SRSF3 HNRNPD SNRPB2 POLR2B POLR2F U2AF1
POLR2E CDC40 SNRPE GTF2F1 YBX1 SF3B1 HNRNPM SRRM1 HNRNPC HNRNPK PCBP2 SRSF2 EFTUD2 SNRPG SNRPD2 POLR2K HNRNPU HNRNPA3 SF3B4 BCAS2 PRPF19 CSTF2 POLR2I SF3A1 SUGP1
PCF11 HSPA8 PLRG1 NCBP2 CD2BP2 SNRPB DNAJC8 SF3A3 DHX38 DDX23 PAPOLA POLR2H HNRNPR
